Organism: Canis lupus familiaris
Source: Gene Ontology annotations
Aspect: biological process
Evidence codes: IEA electronic annotation

Genes annotated directly (2):
- SAR1B (secretion associated Ras related GTPase 1B): involved in, IEA
- SURF4 (surfeit 4): involved in, IEA

Further genes annotated to more specific terms (5):
INHBA, KCNQ1, LEP, NOS2, WNK4

GO term: lipid export from cell
The directed movement of a lipid from a cell, into the extracellular region.
Identifier: GO:0140353
Parent terms: is a lipid transport; is a export from cell
Child terms with annotated genes: prostaglandin secretion (2); steroid hormone secretion (3)
